# Microphthalmia syndromic 6

Organism: Homo sapiens
Source: Enrichr library Rare Diseases AutoRIF ARCHS4 Predictions
Set type: genes associated with a disease
Resource: https://amp.pharm.mssm.edu/geneshot/

Genes (200):
ABAT, ACSS3, ACVR2B, ADGRL1, AFDN, AGAP1, AGO2, AIF1L, ALDH4A1, ALDH7A1, AMOTL1, ANKRD17, ARHGAP21, ARHGAP35, ARHGAP39, ARHGEF11, ARHGEF12, ARVCF, ATN1, ATP2A2, ATXN3, BCL9, BRPF3, CADM4, CAP2,
CBX2, CCDC85C, CDC14B, CDC42BPB, CDK5RAP2, CECR2, CELSR2, CHD4, CHD7, CIT, CNTFR, COBL, COL27A1, CSNK1E, CTNND1, DAB2IP, DAG1, DDR1, DENND2B, DMPK, DVL3, DYNC1H1, DYNLL2, EFS, EIF4EBP2,
EP300, EP400, ERBB3, EXOC6B, EXTL3, FAM168A, FGFR1, FMNL2, FXR1, GATM, GLDC, GLI3, GPRC5B, GPT2, GTF2I, HCFC1, HERC2, HIP1, HIPK2, HUWE1, IGF2BP1, IGF2BP3, ILDR2, ILF3, ITGA7,
KIAA1549L, KIAA1671, KIF13A, KIF1B, LDHD, LGR4, LIN28A, LLGL1, LRIG1, LRP6, LRRN1, MAP4, MAPK4, MCF2L, MEGF10, MEGF8, METRN, MICAL3, MPDZ, MPZ, MTCL2, MTOR, MTSS2, MYH10, MYORG,
NAV2, NCOR2, NEO1, NES, NFE2L1, NFIC, NLGN2, NSD1, NSD2, NUCKS1, OBSCN, OBSL1, PARD3, PHLPP1, PKDCC, PLCG1, PLEKHA4, PLEKHA8, PLXNB1, POGZ, PRR12, PRR36, PRRC2A, PRRC2B, PTMS,
PTOV1, PTPN13, PTPRS, QKI, QSER1, RAB11FIP3, RASSF8, RCOR2, RERE, RGMA, RLBP1, RORB, SALL1, SALL2, SALL4, SAMD4A, SASH1, SELENON, SEMA6A, SEMA6C, SERPINF1, SFRP1, SFRP2, SH3PXD2B, SHROOM3,
SIK2, SLC6A8, SMARCA4, SMARCC1, SMARCD1, SMO, SMOC1, SNX25, SORBS1, SORT1, SOX13, SP8, SRCAP, SRRM2, SYNE2, SYNGAP1, TACC2, TBC1D16, TEAD1, TEAD2, TEX2, TICRR, TJP1, TLE1, TNRC6A,
TOMM70, TRIM24, TRIM71, TRRAP, TSPAN18, TSPAN9, TTYH3, TYR, VANGL2, WASF3, WDFY3, WNK1, WNK2, WSCD1, YLPM1, ZBTB12, ZC3H7B, ZCCHC14, ZFYVE9, ZIC5, ZNF219, ZNF462, ZNF629, ZNF664, ZNF704
